Organism: Gallus gallus
Source: Gene Ontology annotations
Aspect: biological process
Evidence codes: IBA biological aspect of ancestor; IEA electronic annotation; ISS sequence or structural similarity

Genes annotated directly (5):
- RECK (reversion inducing cysteine rich protein with kazal motifs): involved in, ISS
- TSPAN12 (tetraspanin 12): involved in, ISS
- VASH1 (vasohibin 1): involved in, IEA; IBA
- ETS1 (v-ets avian erythroblastosis virus E26 oncogene homolog 1): involved in, IEA; ISS
- VASH2 (vasohibin 2): involved in, IEA; IBA

Genes annotated directly: involved in, IEA (11):
- A0A8V0ZI40
- ADGRA2 (adhesion G protein-coupled receptor A2)
- EGLN1 (egl-9 family hypoxia inducible factor 1)
- EMP2 (epithelial membrane protein 2)
- EPHA2 (EPH receptor A2)
- NF1 (neurofibromin 1)
- PLXND1 (plexin D1)
- RAPGEF3 (Rap guanine nucleotide exchange factor 3)
- RNH1 (ribonuclease/angiogenin inhibitor 1)
- TEK (TEK receptor tyrosine kinase)
- WARS (tryptophanyl-tRNA synthetase)

Further genes annotated to more specific terms (121):
A0A8V0XX09, A0A8V0XYT9, A0A8V0YHD2, A0A8V0ZCF9, A0A8V0ZHG0, ABL1, ADGRB2, ADGRB3, AGGF1, AGO1, AGO2, AKT3, ANGPT4, ANGPTL3, APOA1BP, AQP1, ATF2, ATP2B4, BRCA1, BTG1, CD34, CD36, CDH5, CHRNA7, CLDN5,
CLIC3, COL4A3, CREB3L1, CTNNB1, CTNND1, CYP1B1, DAB2IP, DLL1, DSG2, E2F2, ECSCR, EMILIN2, EPHA1, EPN2, F3, FASLG, FBLN5, FGF1, FGF2, FLT1, FOXJ2, FOXO4, FYN, GATA2, GATA4,
GATA6, GDF2, GLUL, GREM1, HGS, HHEX, HIF1A, HIPK2, HMOX1, HOXA5, HSPB1, HYAL1, IL10, ISL1, ISM1, ITGB1, JAK1, JCAD, JMJD8, JUP, KDR, KRIT1, LECT1, MINAR1, MTDH,
MYDGF, NINJ1, NOS3, PAK4, PDCD6, PDE3B, PIK3R6, PKLR, PLCG1, PLK2, PPP1R16B, PRKCA, PRKCB, PRKD1, PTK2B, PTPN6, RGCC, RHOJ, ROCK2, S100A1, SARS1, SEMA3E, SEMA6A, SERPINF1, SFRP2,
SIRT1, SMOC2, SPRED1, SPRY2, STAB1, STAT1, SULF1, TGFB2, TGM2, THBS1, THBS2, TIE1, TLR3, TNMD, TNN, TSPAN18, VEGFA, VEGFC, VEGFRKDRL, WNK1, ZC3H12A

GO term: regulation of angiogenesis
Any process that modulates the frequency, rate or extent of angiogenesis.
Identifier: GO:0045765
Parent terms: is a regulation of anatomical structure morphogenesis; is a regulation of vasculature development
Regulates: regulates angiogenesis
Child terms with annotated genes: negative regulation of angiogenesis (52); positive regulation of angiogenesis (76); regulation of vascular wound healing (2); regulation of sprouting angiogenesis (23); regulation of blood vessel branching (3)
